Organism: Dictyostelium discoideum
Source: Gene Ontology annotations
Aspect: biological process
Evidence codes: IBA biological aspect of ancestor; IEA electronic annotation

Genes annotated directly (1):
- DDB_G0281427 (hypothetical protein): involved in, IEA

Genes annotated directly: involved in, IBA (10):
DDB_G0280813, DDB_G0283825, DDB_G0288175, pikA, pikB, pikC, pikE, pikF, pikG, pikH

GO term: phosphatidylinositol-3-phosphate biosynthetic process
The chemical reactions and pathways resulting in the formation of phosphatidylinositol-3-phosphate, a phosphatidylinositol monophosphate carrying the phosphate group at the 3-position.
Identifier: GO:0036092
Synonyms: phosphatidylinositol-3-phosphate anabolism; phosphatidylinositol-3-phosphate biosynthesis; phosphatidylinositol-3-phosphate formation; phosphatidylinositol-3-phosphate synthesis; PI(3)P biosynthesis; PtdIns3P biosynthesis
Parent terms: is a phosphatidylinositol phosphate biosynthetic process
